Gene list: Cordycepin CTD 00002433
Species: Homo sapiens
Database: Enrichr library DSigDB
Set type: genes related to a drug: targets, kinase assay hits, perturbation signatures and literature links
Resource: http://tanlab.ucdenver.edu/DSigDB/DSigDBv1.0/

Genes (12):
ADA, BAD, BAX, BCL2, BCL2L1, BID, CASP3, CASP8, CASP9, GALR3, TDP1, XIAP
